# abnormal uterine nk cell morphology

Organism: Mus musculus (genes given as human orthologs)
Source: Harmonizome dataset MPO Gene-Phenotype Associations
Set type: phenotype
Association: gene-phenotype associations from phenotyping studies of knockout mice
Measurement: association by various assays depending on phenotype

any structural anomaly of a natural killer cell subset that is found in the decidual of the uterus, is CD56-high, Galectin-1-positive and CD16-negative, and is the most abundant immune cell type in the decidual during the first trimester of pregnancy (Mammalian Phenotype Ontology, MP_0008054)

Genes (13):
ADM CALCRL COMT FBN1 HCST IFNG IFNGR1 IL11RA IL15 IL2RG ITGB7 LIF TYROBP

Link: http://www.informatics.jax.org/searches/Phat.cgi?id=MP:0008054
